PMC10172874-mmc6.xlsx-Sheet1-Supplementary Table S6 - Centiscape Result Format 3 - Nodes That Showed Up To A Rank About 25 As Important Nodes In The Network
Homo sapiens, Enrichr library Rummagene signatures

Study: PMC10172874
Set type: gene sets mined from supplementary tables of open-access papers
Resource: https://rummagene.com/

Labelled up (62):
PIK3R1, F11R, AKT3, MAPK9, KRAS, APPL1, PIAS1, NOS3, PDK1, EHD1, PDK2, AKT1, DUSP4, SGK3, AKT2, PIK3CA, PRKAG3, PAK1, CAV2, SOS1, SNCA, MAGI1, FLOT1, RAB2A, ITGA11,
HIF1A, MDM2, THRA, CAV1, PRKCZ, SNAP23, INSR, IRS1, PIK3R3, MTOR, ITGA3, RPS6KA6, IGF1R, BCAR1, EIF4EBP1, STAT1, PIAS2, C8orf44-SGK3, FOXO4, SORBS1, CAT, FOXO3, FOXO1, UXS1, BRAF,
FEZ1, USP7, NFKB1, EIF4E2, MAP2K1, GRB2, SOD2, RAC1, PRKCE, RASSF1, PRKAR1A, RAB10
